Organism: Saccharomyces cerevisiae
Source: YeastEnrichr library PPI Hubs BioGRID 2018
Set type: interaction partners of the named gene

Genes (101):
- ACS2 (acetate--CoA ligase ACS2)
- AHA1 (Aha1p)
- ALF1 (Alf1p)
- ARO1 (pentafunctional protein ARO1p)
- ATG4 (cysteine protease ATG4)
- BIK1 (Bik1p)
- BIM1 (microtubule-binding protein BIM1)
- BRN1 (condensin subunit BRN1)
- CDC11 (septin CDC11)
- CDC33 (translation initiation factor eIF4E)
- CDC5 (polo kinase CDC5)
- CNN1 (centromere-binding protein CNN1)
- CRM1 (exportin CRM1)
- CSE4 (centromeric DNA-binding histone H3-like protein CSE4)
- CSM3 (Csm3p)
- CYS4 (cystathionine beta-synthase CYS4)
- DED81 (asparagine--tRNA ligase DED81)
- DHH1 (DExD/H-box ATP-dependent RNA helicase DHH1)
- DNM1 (dynamin-related GTPase DNM1)
- DSN1 (MIND complex subunit DSN1)
- DYN1 (dynein heavy chain)
- ELP2 (Elongator subunit ELP2)
- ESA1 (NuA4 histone acetyltransferase complex catalytic subunit ESA1)
- EST1 (Est1p)
- FUR1 (uracil phosphoribosyltransferase)
- GCN1 (Gcn1p)
- GPI17 (GPI-anchor transamidase GPI17)
- HSP150 (heat shock protein HSP150)
- IDH2 (isocitrate dehydrogenase (NAD(+)) IDH2)
- ILV1 (threonine ammonia-lyase ILV1)
- KAP104 (Kap104p)
- KAR3 (Kar3p)
- KAR9 (Kar9p)
- KIP2 (Kip2p)
- KIP3 (tubulin-dependent ATPase KIP3)
- LCB1 (serine C-palmitoyltransferase LCB1)
- LCB2 (serine C-palmitoyltransferase LCB2)
- LPX1 (triglyceride lipase)
- LYS12 (homoisocitrate dehydrogenase)
- MAE1 (malate dehydrogenase (oxaloacetate-decarboxylating))
- MAM33 (Mam33p)
- MDY2 (Mdy2p)
- MET18 (Met18p)
- MIR1 (Mir1p)
- MMS22 (Mms22p)
- MSN5 (karyopherin MSN5)
- MTR10 (mRNA transport regulator MTR10)
- NMD5 (Nmd5p)
- NUP192 (Nup192p)
- PAC1 (Pac1p)
- PAC2 (Pac2p)
- PFK1 (6-phosphofructokinase subunit alpha)
- PHO4 (phosphate-sensing transcription factor PHO4)
- PRS3 (ribose phosphate diphosphokinase subunit PRS3)
- PSE1 (importin PSE1)
- PTM1 (Ptm1p)
- PUB1 (Pub1p)
- PUF3 (mRNA-binding protein PUF3)
- RAD3 (TFIIH/NER complex ATP-dependent 5'-3' DNA helicase subunit RAD3)
- RPC82 (DNA-directed RNA polymerase III subunit C82)
- RPG1 (translation initiation factor eIF3 core subunit a)
- RPL28 (60S ribosomal protein uL15 RPL28)
- RPN11 (proteasome regulatory particle lid subunit RPN11)
- RPS0A (40S ribosomal protein uS2 RPS0A)
- RPT5 (proteasome regulatory particle base subunit RPT5)
- RVB1 (RuvB family ATP-dependent DNA helicase pontin)
- RVB2 (RuvB family ATP-dependent DNA helicase reptin)
- SAM1 (methionine adenosyltransferase SAM1)
- SEC2 (guanine nucleotide exchange factor SEC2)
- SEC53 (phosphomannomutase SEC53)
- SEC7 (Arf family guanine nucleotide exchange factor SEC7)
- SHE1 (She1p)
- SMC2 (condensin subunit SMC2)
- SMC4 (condensin subunit SMC4)
- SMC5 (DNA repair ATPase SMC5)
- SPB4 (ATP-dependent RNA helicase SPB4)
- SPC110 (Spc110p)
- SPC72 (gamma-tubulin complex subunit SPC72)
- SPC97 (gamma-tubulin-complex subunit SPC97)
- SPC98 (Spc98p)
- SSB1 (Hsp70 family ATPase SSB1)
- SSB2 (Hsp70 family ATPase SSB2)
- SST2 (GTPase-activating protein SST2)
- STU1 (Stu1p)
- STU2 (Stu2p)
- SUP35 (translation termination factor GTPase eRF3)
- TBCE
- TIF4631 (translation initiation factor eIF4G)
- TSC13 (trans-2-enoyl-CoA reductase (NADPH) TSC13)
- TUB2 (beta-tubulin)
- TUB3 (alpha-tubulin TUB3)
- TUB4 (gamma-tubulin)
- UBC
- UFD4 (putative ubiquitin-protein ligase UFD4)
- URA7 (CTP synthase URA7)
- VAM6 (Vam6p)
- VIK1 (Vik1p)
- VPS13 (membrane morphogenesis protein VPS13)
- YCG1 (condensin subunit YCG1)
- YCS4 (condensin subunit YCS4)
- YHB1 (flavohemoglobin)

Set: TUB1
